GO term: negative regulation of cell fate commitment
Species: Canis lupus familiaris
Database: Gene Ontology annotations
Description: Any process that stops, prevents or reduces the frequency or rate of cell fate commitment. Cell fate commitment is the commitment of cells to specific cell fates and their capacity to differentiate into particular kinds of cells. Positional information is established through protein signals that emanate from a localized source within a cell (the initial one-cell zygote) or within a developmental field.
Identifier: GO:0010454
Parent terms: is a regulation of cell fate commitment; is a negative regulation of cell differentiation
Regulates: negatively regulates cell fate commitment
Child terms with annotated genes: negative regulation of cell fate specification (2); negative regulation of T-helper 17 cell lineage commitment (5)
Aspect: biological process
Evidence codes: IEA electronic annotation

Genes annotated directly (1):
- GLIS1 (GLIS family zinc finger 1): involved in, IEA

Further genes annotated to more specific terms (7):
- DKK1 (dickkopf WNT signaling pathway inhibitor 1)
- LOXL3 (lysyl oxidase like 3)
- MESP1 (mesoderm posterior bHLH transcription factor 1)
- STAT5A (signal transducer and activator of transcription 5A)
- JAK3 (Janus kinase 3)
- TBX21 (T-box transcription factor 21)
- CD69 (CD69 molecule)
